Loligo vulgaris: curated Gene Ontology annotations
Source: UniProt-GOA
Evidence codes: IDA direct assay

calcium ion binding (molecular function, GO:0005509)
- Q7SIG4 (Diisopropyl-fluorophosphatase): enables, IDA PMID:11134940

diisopropyl-fluorophosphatase activity (molecular function, GO:0047862)
- Q7SIG4: enables, IDA PMID:15966726
